# NAE1-UBA3 complex

Organism: Drosophila melanogaster
Source: Gene Ontology annotations
Aspect: cellular component
Evidence codes: IPI physical interaction

A heterodimeric E1 complex that activates the ubiquitin-like protein NEDD8. In humans the subunits are NAE1 (also known as APPBP1) and UBA3.

Genes annotated directly (2):
- APP-BP1 (beta-Amyloid precursor protein binding protein 1): part of, IPI with Uba3 PMID:21931660
- Uba3 (Ubiquitin-like activating enzyme 3): part of, IPI with APP-BP1 PMID:21931660

Identifier: GO:0120500
Synonyms: APPBP1-UBA3 complex; NAE; NEDD8 activating enzyme
Parent terms: is a catalytic complex
